Transcription factor: TFCP2 (transcription factor CP2)
Species: Homo sapiens
Database: TransmiR v3, ChIP-seq

Level 1: binding at a predicted promoter (13):
hsa-mir-10398, hsa-mir-12136, hsa-mir-4522, hsa-mir-4773-2, hsa-mir-548e, hsa-mir-555, hsa-mir-612, hsa-mir-616, hsa-mir-6505, hsa-mir-6846, hsa-mir-6871, hsa-mir-7112, hsa-mir-9898

Level 2: binding at a promoter supported by high-throughput data (13):
hsa-mir-4657 hsa-mir-554 hsa-mir-339 hsa-mir-4738 hsa-mir-6789 hsa-mir-4435-2 hsa-mir-21 hsa-mir-425 hsa-mir-1227 hsa-mir-3189 hsa-mir-6800 hsa-mir-628 hsa-mir-191
